Organism: Homo sapiens
Source: ChEA3 tissue library, lung
Content: genes co-expressed with the factor in samples of this tissue

Co-expressed genes (300):
ZNF444, ARHGEF1, HEXD, TAFAZZIN, INO80E, ARRDC1, PRKD2, PTOV1, OSBPL7, EML3, SH3GLB2, RPL28, TBC1D3L, SNRNP70, PCED1A, SH3GL1P3, EPS8L1, EPS8L2, RASSF7, TRABD, RGL3, FAM193B, GSDMD, KIFC2, ANO9,
TAF1C, ENGASE, NOP53, LENG8, ZMIZ2, STX4, MBD6, ZNF692, TNK2, PILRB, PPP1R12C, FUS, FHIP2B, KAT2A, ZNF276, HDAC7, TJAP1, HDAC10, RPS16, CCDC9, AKAP17A, DMPK, TMEM86B, SELENOO, PPP1R13L,
ZNF316, SH2B1, CHKB, ULK3, ALS2CL, TRIP10, ELMO3, LMNTD2, AP1G2, AXIN1, TBC1D17, DMAP1, PLA2G4B, SLC2A4RG, NBEAL2, LMTK3, AKAP8, TMEM94, PLA2G6, MAP3K11, RNF44, CNKSR1, CDK5RAP3, SF1, PALM3,
TLE5, NPEPL1, CCDC120, ANAPC2, CHKB-CPT1B, MIB2, XAB2, CNOT3, GDPD3, GRIPAP1, TUBGCP6, ENKD1, PRR14, CLSTN3, EHBP1L1, ARHGAP27, RHOT2, SLC25A28, PKN1, SYTL1, WASH3P, PPP1R16A, MAN2C1, INPP5E, SCRN2,
ANXA11, LRRC45, ATG4B, EEIG1, MEN1, EGLN2, BICDL2, RP11-231C14.4, WDR6, HYI, POLRMT, NXF1, FHOD1, CLASRP, OGFR, RAB17, NME3, GET4, PARP10, SLC75A1, AGAP6, AKAP8L, TCIRG1, GAK, RHPN1,
FLYWCH1, STK11IP, PABPN1, RPL8, TBCD, CIRBP, NCAPH2, RP11-793H13.10, TNFRSF14, LSR, TSC22D4, RBM17, SYMPK, FBRSL1, RBM10, NTF4, TMC6, PAF1, UCKL1, GIGYF1, CSNK1D, SHFL, EDF1, YJEFN3, MYO15B,
FASTK, MED25, ZFTRAF1, TRADD, ZNF784, ESRRA, STK25, ACADVL, FBRS, TMUB1, CDK11A, FPGS, RFX1, CXXC1, ECHDC2, CDK10, PLXNB1, TBC1D10B, PPP6R1, NRBP2, MLLT6, ASLP1, TYK2, CTD-2027I19.2, PRSS22,
PNPLA7, FCHSD1, HSF1, JMJD7-PLA2G4B, SHARPIN, KMT5C, PIGQ, NOXA1, RPL18, GMEB2, CHMP4B, SLC29A2, MINK1, TMEM54, MT-ND6, BAK1P1, ATXN2L, CACNG6, BAIAP2, CLTB, WASH7P, RALY, DNAJB2, TTC31, CST6,
AC012314.1, AC012314.2, AC012314.3, AC012314.4, AC012314.5, AC012314.6, MST1R, SIRT7, SAFB2, SLX1A, PPP4C, ATN1, AHSA2P, CPSF1, TSPAN17, LMF2, RP11-949J7.8, RPS11, CCDC61, EEF1D, MAPK11, PGLS, INTS15, AMDHD2, TSR3,
ADAP1, KMT2B, CDK9, ARHGEF16, RAB24, EVPLL, KLKB1, RXRB, ABHD16B, NPDC1, GIPC1, SIGIRR, FAAH, TSEN54, VGLL1, GNB2, D2HGDH, PABPC1L, ZNF865, S100A6, CHMP1A, PARP12, HDAC11, PNKP, TENT4A,
TMEM74B, FUZ, PGGHG, MED24, FKBP8, CCDC42, UCP1, PSME1, MED15, BST2, RPL27, CDRT4, EXOC3, PRG3, PLAAT3, THOC6, LEMD2, RP11-2C24.9, MT-CO1, DALRD3, HNRNPH3, SRRT, EME2, PHF1, APBB3,
ZBTB48, SFSWAP, ARFGAP1, ARHGAP45, LLGL2, ZNF513, HDAC1, TAP2, SPSB3, STIMATE-MUSTN1, CD81, AGFG2, MT-ND4, XRCC3, PRDX5, MAPK8IP3, PICK1, GRK2, GTPBP6, PASK, GDPD5, CPT1B, VPS51, RGS14, THEM6

Transcription factor: IRF3 (interferon regulatory factor 3)
